# giant cell carcinoma cell

Organism: Homo sapiens
Source: Harmonizome dataset TISSUES Text-mining Tissue Protein Expression Evidence Scores
Set type: tissue
Association: protein-tissue associations from automated text-mining of biomedical literature
Measurement: association by text-mining

A poorly differentiated, highly malignant, epithelial neoplasm containing numerous very large, multinucleated tumor cells, such as occurs in the lungs. (BRENDA Tissue and Enzyme Source Ontology, BTO_0002410)

Genes (66):
HBE1 TERT CSNK2A2 HDAC10 MMP2 GAD1 IGHV3-30 PCBP2 PTGES LAMA4 FSTL1 HIP1 GJA1 PSMD4 KIF23 JUP IL22RA1 MMP9 CDH6 GAD2 MED28 DAPK1 DLX1 SATB1 MTSS1
TH FAH PLAUR SLC32A1 MYRF CSNK2A1 SFN DHFR DBI HSPA9 CSF3R IL22 PGC LTBR MYF6 NBPF10 AZU1 FPR2 MIXL1 NDUFAB1 IGF2 GJC1 CALB2 OSM STAT3
SMARCA2 NPM1 GRP CCND1 HSP90B1 IGF2R CDKN1A IL15 EDNRB MYF5 ST8SIA2 BCL2L1 LGALS7 COL18A1 TP53 PCSK9
